GO term: lipopeptide binding
Species: Bos taurus
Database: Gene Ontology annotations
Description: Binding to a lipopeptide, any of a group of organic compounds comprising two or more amino acids linked by peptide bonds and containing a nonprotein group consisting of a lipid or lipids.
Identifier: GO:0071723
Parent terms: is a lipid binding
Child terms with annotated genes: triacyl lipopeptide binding (1); diacyl lipopeptide binding (1)
Aspect: molecular function
Evidence codes: IBA biological aspect of ancestor; IEA electronic annotation

Genes annotated directly (2):
- LBP (lipopolysaccharide binding protein): enables, IEA
- TLR6 (toll like receptor 6): enables, IBA; IEA

Genes annotated directly: enables, IBA (6):
CD1A CD1B5 CD1D CD1E G3X693 TLR10

Further genes annotated to more specific terms (1):
TLR2
